gene expression
Bos taurus, Gene Ontology annotations

The process in which a gene's sequence is converted into a mature gene product (protein or RNA). This includes the production of an RNA transcript and its processing, as well as translation and maturation for protein-coding genes.

Identifier: GO:0010467
Parent terms: is a macromolecule biosynthetic process
Child terms with annotated genes: RNA-templated transcription (3); cytokine production (16); production of molecular mediator of immune response (27); DNA-templated transcription (479); RNA processing (743); mRNA export from nucleus (49); protein maturation (425); mitochondrial gene expression (94); protein biosynthetic process (424)
Aspect: biological process
Further genes annotated only to more specific terms: 2037
Evidence codes: IEA electronic annotation

Genes annotated directly: involved in, IEA (56):
- ABCC6 (ATP binding cassette subfamily C member 6)
- ANKH (ANKH inorganic pyrophosphate transport regulator)
- ATF2 (activating transcription factor 2)
- BAP1 (BRCA1 associated deubiquitinase 1)
- BLOC1S6 (biogenesis of lysosomal organelles complex 1 subunit 6)
- BMP4 (bone morphogenetic protein 4)
- CELF3 (CUGBP Elav-like family member 3)
- CHRD (chordin)
- CTNNBL1 (catenin beta like 1)
- CUL3 (cullin 3)
- CUL4B (cullin 4B)
- DALRD3 (DALR anticodon binding domain containing 3)
- DDX17 (DEAD-box helicase 17)
- DIS3L (DIS3 like exosome 3'-5' exoribonuclease)
- ECE1 (endothelin converting enzyme 1)
- EDN1 (endothelin 1)
- EDNRA (endothelin receptor type A)
- EDNRB (endothelin receptor type B)
- EXOSC3 (exosome component 3)
- EXOSC4 (exosome component 4)
- EXOSC6 (exosome component 6)
- GATA6 (GATA binding protein 6)
- GLI2 (GLI family zinc finger 2)
- GTF2B (general transcription factor IIB)
- HDAC3 (histone deacetylase 3)
- IKBKE (inhibitor of nuclear factor kappa B kinase subunit epsilon)
- IL17A (interleukin 17A)
- IWS1 (interacts with SUPT6H, CTD assembly factor 1)
- JUNB (JunB proto-oncogene, AP-1 transcription factor subunit)
- KLF4 (KLF transcription factor 4)
- LPAR3 (lysophosphatidic acid receptor 3)
- NANOG (Nanog homeobox)
- NFKBIZ (NFKB inhibitor zeta)
- NOG (noggin)
- NOTCH1 (notch receptor 1)
- NPC1 (NPC intracellular cholesterol transporter 1)
- PRICKLE1 (prickle planar cell polarity protein 1)
- PSAP (prosaposin)
- PVALB (parvalbumin)
- RARS2 (arginyl-tRNA synthetase 2, mitochondrial)
- RBM14 (RNA binding motif protein 14)
- REN (renin)
- RHBDF2 (rhomboid 5 homolog 2)
- RXRA (retinoid X receptor alpha)
- SIX1 (SIX homeobox 1)
- SLC1A1 (solute carrier family 1 member 1)
- SLC3A1 (solute carrier family 3 member 1)
- SMAD3 (SMAD family member 3)
- STAT6 (signal transducer and activator of transcription 6)
- TBR1 (T-box brain transcription factor 1)
- TNFRSF1A (TNF receptor superfamily member 1A)
- TRAF3IP2 (TRAF3 interacting protein 2)
- TSSK1 (testis specific serine kinase 1)
- TUBA1A (tubulin, alpha 1a)
- VPS54 (VPS54 subunit of GARP complex)
- WNK4 (WNK lysine deficient protein kinase 4)
